Organism: Homo sapiens
Source: ChEA3 tissue library, lung
Content: genes co-expressed with the factor in samples of this tissue

Co-expressed genes (300):
KIFC2, CLASRP, MAPK8IP3, CLK2, CCNL2, ZNF862, LENG8, ENGASE, PABPC1L, SFSWAP, CPSF1, SNRNP70, TJAP1, KLHDC4, USP36, CUL9, SH2B1, TAF1C, RBM33, GIGYF1, SYMPK, SS18L1, KAT2A, GGA3, PILRB,
KMT2B, STAG3, ZNF740, FNBP4, GBA2, STAG3L5P, ACIN1, FBXO41, ANAPC2, WDR27, CDK5RAP3, FBRSL1, ZFP41, AC093838.4, TMEM259, CREBZF, HECTD4, UBR4, TCF25, PPIL2, TNK2, DIDO1, MLLT6, DCAF8, NPLOC4,
TRRAP, SMG5, TOP3B, GLI4, HIP1R, SFPQ, SUGP2, SRRM2, SF1, AHSA2P, SNRNP200, MCM3AP, TEPSIN, ZNF692, ANO8, PRRC2A, WASH5P, STX16, EP400, EME2, ZNF767P, CPSF7, OGT, SLC9A8, ARFGAP1,
PRP4K, CSNK1D, MZF1, CCDC57, OSBPL7, PAXBP1, KDM2A, ATF6B, PHRF1, LRCH4, GABBR1, FAAP100, CMTR1, OBSCN, PLCG1, NUMA1, PNKP, ZFTRAF1, RPRD1B, DDX39B, UBE2G2, MYSM1, SRRT, RNF207, IGHMBP2,
RHOT2, RP11-22B23.1, PCED1A, PKD1P1, CACNB1, TUBGCP6, KMT2D, ASPDH, HEXD, PAN2, ABCA2, MYO19, AP1G2, LSM14B, TMEM94, SGSM2, ACAD10, SIN3B, RP11-206L10.2, E4F1, CEP164, RPTOR, GTF2IRD1, PCGF3, MYO18A,
PHKA2, TARBP1, SPIN3, ZXDC, MAN2C1, AP000347.2, STK11IP, INTS11, RNF44, SLC29A2, TAF15, SETD5, EML3, KHNYN, LEMD2, METTL25B, AC024937.6, PRPF3, MIB2, CICP14, RHPN1, SUPT7L, CYTH2, KCNC3, CEP131,
TSC2, DDX11, TAF1, RP11-958N24.1, ATG4B, PAQR6, CPT1B, RXRB, POLR3E, RP4-816N1.8, ASXL1, CABIN1, MROH1, GAK, CDK11B, KHDC4, GOLGA8B, SNAPC4, PCNX3, ABCA7, PRRC2B, SETD1B, TRMU, NPHP4, ATXN2L,
ENTPD4, ZNF282, DUS1L, KDM5C, MNMIP1, DAZAP1, EHBP1L1, CNOT3, SKIC2, RP11-1212A22.1, ZMIZ2, LAMA5, USP21, SBF1, FLYWCH1, PRPF40B, FSCN2, PLEC, REV1, PPP6R2, LRSAM1, GPATCH8, ZBTB40, PPFIA3, INO80B,
MAST2, MAN1B1, BRD9, PCNT, TENT4A, GOLGA8A, HGS, NPEPL1, FOXJ3, SLC34A3, SH3GL1P1, AKAP17A, TBCD, INPPL1, NDOR1, GRIN1, TBC1D3L, GDPD5, MATCAP1, C1orf159, FUS, ANKS6, MICALL2, AJM1, CDK10,
IKBKB, CDK11A, DMPK, CC2D1B, PLEKHM1P1, SLC16A8, TYK2, PTPN23, TPCN1, CENATAC, PLEKHG2, SLC4A3, ZNF316, ARHGAP33, JMJD7-PLA2G4B, NRBP2, ASIC3, MTA1, ATAT1, SRCAP, DROSHA, LUC7L3, CRAMP1, DNAJC11, HSF1,
NPIPA1, ASPSCR1, AL589743.1, RECQL5, KLHL17, YJEFN3, WDR6, ANKZF1, ZNF512B, INPP4A, PASK, SMG1P3, CLSTN1, ZNF84, DMAP1, SLC26A1, PROB1, SYNGAP1, HSF4, BAG6, TRAPPC14, MSH5, SAP25, STRADA, SRSF11,
QSOX2, FBF1, MYO15B, DENND11, CCAR2, FBRS, SUN1, RTKN, MRPS25, ZBTB12, OBSCN-AS1, RP11-141C7.3, GRIPAP1, CCDC120, JAG2, PPP1R16A, STK36, MOV10, NUFIP2, ZNF276, ILF3, NSUN5P1, NPIPB3, SAFB, WDR90

Transcription factor: ZNF783 (zinc finger protein 783)
